# Wnt signaling pathway involved in somitogenesis

Organism: Homo sapiens
Source: miEAA, miRPathDB GO Biological process mature

microRNAs (1):
hsa-miR-29a-3p
